IL27RA
Homo sapiens, miEAA, miRTarBase mature

microRNAs (2):
hsa-miR-1-3p hsa-miR-124-3p
